# GO0019871 sodium channel inhibitor activity

Organism: Homo sapiens
Source: miEAA, miRWalk GO mature

microRNAs (12):
hsa-let-7b-5p, hsa-miR-124-3p, hsa-miR-335-5p, hsa-miR-192-5p, hsa-miR-210-3p, hsa-miR-215-5p, hsa-miR-296-3p, hsa-miR-590-3p, hsa-miR-30c-5p, hsa-miR-1296-5p, hsa-miR-24-3p, hsa-miR-423-5p
